Transcription factor: sem-2 (Transcription factor sem-2) (part 4 of 5)
Species: Caenorhabditis elegans
Database: TF2DNA, genes with a predicted binding site upstream

Predicted targets, continued:
pir-1, pir-2, pis-1, pisy-1, pitr-1, pitr-2, pitr-4, pitr-5, pitr-6, pix-1, pkal-1, pkc-1, pkc-2, pkg-2, pkhm-2, pkn-1, pks-1, plag-15, plc-1, plc-2, plc-3, plc-4, plg-1, plk-1, plp-1,
plpp-1.2, plpp-1.3, plpr-1, plrg-1, plst-1, plx-2, pmk-1, pmk-2, pmk-3, pmlr-1, pmp-1, pmp-2, pmp-3, pmp-5, pmpl-1, pms-2, pmt-1, pmt-2, pnc-1, pnk-1, pnk-4, pnn-1, pno-1, pnp-1, pold-1,
pole-1, pole-2, pole-3, polk-1, polq-1, poml-1, poml-3, poml-4, pop-1, popl-1, popl-4, popl-5, popl-7, pos-1, pot-2, ppat-1, ppcd-1, ppfr-1, ppfr-4, pph-1, pph-4.1, pph-6, ppk-1, ppk-2, ppm-1.D,
ppw-1, ppw-2, pqbp-1.1, pqbp-1.2, pqe-1, pqm-1, pqn-10, pqn-13, pqn-15, pqn-16, pqn-2, pqn-21, pqn-22, pqn-25, pqn-27, pqn-35, pqn-36, pqn-41, pqn-54, pqn-57, pqn-62, pqn-63, pqn-67, pqn-68, pqn-71,
pqn-73, pqn-78, pqn-83, pqn-87, pqn-88, pqn-90, pqn-91, pqn-94, pqn-96, praf-3, prcc-1, prde-1, prdh-1, prdm-14, prdx-2, prdx-3, prdx-6, prel-1, prel-3, prg-2, prhg-1, pri-1, pri-2, prk-2, prkl-1,
prmn-1, prmt-1, prmt-4, prmt-5, prmt-6, prmt-7, prmt-9, pro-1, pro-2, prom-1, prp-21, prp-3, prp-31, prp-38, prp-4, prp-8, prp-9, prpf-4, prps-1, prx-1, prx-10, prx-11, prx-12, prx-13, prx-14,
prx-19, prx-2, prx-5, pry-1, psa-3, psd-1, psf-1, psf-3, psme-4, psr-1, pssy-1, pssy-2, pst-1, pst-2, pstk-1, ptb-1, ptc-1, ptc-2, ptc-3, ptp-1, ptp-3, ptp-4A2, ptp-5.2, ptp-8, ptps-1,
ptr-1, ptr-10, ptr-13, ptr-14, ptr-15, ptr-16, ptr-18, ptr-19, ptr-2, ptr-20, ptr-22, ptr-23, ptr-24, ptr-25, ptr-8, ptr-9, ptrn-1, pud-1.1, pud-1.2, pud-2.1, pud-2.2, pudl-1, pudl-2, puf-11, puf-12,
puf-6, puf-9, pugs-1, pugs-10, pugs-3, pugs-4, pugs-5, pugs-7, pugs-8, pus-1, pwp-1, pxd-1, pxf-1, pxl-1, pxn-1, pxn-2, pycr-1, pycr-4, pygl-1, pygo-1, pyk-1, pyp-1, pyr-1, pzf-1, qars-1,
qdpr-1, qua-1, qui-1, R01B10.2, R01B10.3, R01E6.2, R01H10.4, R01H2.1, R01H2.2, R01H2.7, R01H2.8, R02C2.1, R02C2.7, R02D3.8, R02D5.1, R02D5.10, R02D5.3, R02D5.4, R02D5.8, R02D5.9, R02E12.5, R02E4.1, R02E4.2, R02E4.3, R02F11.10,
R02F11.2, R02F11.3, R02F11.9, R02F2.1, R02F2.4, R02F2.5, R02F2.6, R02F2.7, R02F2.8, R03A10.5, R03C1.1, R03G5.6, R03G8.1, R03G8.3, R03G8.6, R03H10.1, R03H10.2, R03H10.4, R03H10.5, R03H10.6, R04A9.1, R04A9.3, R04A9.6, R04A9.9, R04B3.2,
R04B5.11, R04B5.5, R04B5.6, R04B5.7, R04D3.2, R04D3.4, R04E5.7, R04E5.8, R04F11.2, R05A10.1, R05A10.2, R05A10.3, R05A10.5, R05C11.2, R05C11.4, R05D3.12, R05D3.3, R05D3.8, R05D7.1, R05D8.11, R05F9.9, R05G6.1, R05G6.11, R05G6.12, R05G6.4,
R05G6.9, R05G9.1, R05G9.3, R05G9.5, R05G9R.1, R05H10.1, R05H10.3, R05H10.7, R05H11.2, R05H5.3, R05H5.4, R06A10.1, R06A10.3, R06A10.5, R06B10.1, R06B10.2, R06B9.5, R06C1.4, R06C1.6, R06C7.2, R06C7.6, R06F6.12, R06F6.8, R07A4.3, R07A4.4,
R07B1.11, R07B1.13, R07B1.5, R07B1.6, R07B1.7, R07B1.9, R07B7.10, R07B7.2, R07B7.6, R07B7.8, R07B7.9, R07C12.2, R07C12.4, R07C3.13, R07C3.3, R07D5.2, R07E3.1, R07E3.7, R07E4.1, R07E4.3, R07E4.5, R07E5.17, R07E5.4, R07E5.6, R07G3.8,
R07H5.11, R08A2.1, R08A2.2, R08A2.5, R08A2.7, R08C7.1, R08C7.11, R08C7.12, R08C7.5, R08D7.4, R08D7.5, R08D7.7, R08E3.2, R08E3.3, R08E5.1, R08F11.1, R08F11.4, R08F11.7, R08H2.10, R09A1.3, R09A8.2, R09A8.9, R09B5.11, R09D1.12, R09D1.13,
R09D1.14, R09E10.1, R09E10.10, R09E10.13, R09E10.2, R09E10.6, R09E10.8, R09E12.9, R09F10.3, R09F10.8, R09H10.1, R09H10.2, R09H10.5, R09H10.7, R09H3.2, R102.10, R102.11, R102.3, R102.4, R102.6, R102.8, R105.1, R106.1, R107.5, R107.9,
R10A10.1, R10D12.1, R10D12.10, R10D12.13, R10D12.15, R10D12.6, R10D12.7, R10D12.8, R10E11.5, R10E11.9, R10E12.2, R10E4.1, R10E4.11, R10E4.3, R10E4.6, R10E4.9, R10E8.1, R10E8.2, R10E8.5, R10E8.6, R10E8.8, R10F2.4, R10H1.1, R10H10.3, R10H10.4,
R11.3, R119.1, R119.3, R11A5.3, R11A8.1, R11D1.1, R11D1.2, R11D1.3, R11D1.7, R11E3.1, R11E3.2, R11F4.1, R11F4.2, R11G1.1, R11G1.2, R11G1.7, R11G10.4, R11G11.3, R11H6.2, R12A1.3, R12B2.2, R12B2.7, R12B2.8, R12C12.10, R12C12.4,
R12C12.5, R12C12.6, R12C12.9, R12E2.11, R12E2.13, R12E2.7, R12E2.8, R12H7.4, R13A1.3, R13A1.7, R13A5.11, R13A5.15, R13D11.1, R13D11.10, R13D11.11, R13D11.3, R13D11.4, R13D7.2, R13H4.2, R13H4.5, R13H4.6, R13H4.7, R13H7.2, R13H9.6, R144.11,
R144.13, R144.19, R148.3, R148.4, R148.5, R151.1, R151.4, R155.3, R155.4, R160.10, R160.2, R160.4, R166.3, R193.1, R193.3, R31.2, R52.4, R52.6, R53.4, R74.2, R74.7, R74.8, rab-10, rab-11.1, rab-11.2,
rab-14, rab-18, rab-21, rab-28, rab-3, rab-30, rab-37, rab-39, rab-5, rab-6.1, rab-6.2, rab-7, rab-8, rabn-5, rabr-2, rabr-3, rabr-4, rabs-5, rabx-5, rac-2, rack-1, rad-50, rad-54.L, rad-54.L2, rad-8,
rae-1, raga-1, ragc-1, ral-1, ram-5, ran-2, ran-3, ran-4, ran-5, rap-2, rap-3, rars-2, ras-1, ras-2, rba-1, rbbp-5, rbc-2, rbd-1, rbf-1, rbg-1, rbg-2, rbm-12, rbm-17, rbm-22, rbm-25,
rbm-26, rbm-28, rbm-3.2, rbm-34, rbm-42, rbm-5, rbm-7, rbmx-2, rbpl-1, rbx-1, rbx-2, rcan-1, rcd-1, rcq-5, rde-10, rde-2, rde-3, rde-4, rdl-1, rdy-2, rec-1, ref-1, rege-1, rei-1, rei-2,
rep-1, repo-1, reps-1, rer-1, ret-1, rev-1, rexd-1, rfc-1, rfc-2, rfc-3, rfc-4, rfgp-2, rfip-1, rfip-2, rfl-1, rfp-1, rft-2, rga-1, rga-5, rga-6, rga-9, rgba-1, rgr-1, rgs-10, rgs-2,
rgs-3, rgs-9, rha-1, rha-2, rheb-1, rhgf-1, rhgf-3, rhi-1, rho-1, rhr-2, rhy-1, rib-1, ribo-1, ric-19, ric-4, ric-7, ric-8, rict-1, rif-1.2, rig-1, rig-3, rig-4, rig-5, ril-1, ril-2,
rilp-1, rin-1, riok-2, riok-3, rips-1, rlbp-1, rle-1, rmd-1, rmd-2, rmd-5, rme-1, rme-6, rme-8, rmh-1, rml-3, rml-4, rml-5, rnf-1, rnf-113, rnf-126, rnf-145, rnh-1.1, rnh-1.2, rnh-1.3, rnh-2,
rnp-1, rnp-2, rnp-6, rnp-7, rnp-8, rnp-9, rnr-2, rnt-1, rod-1, rog-1, rol-1, rol-3, rol-6, rol-8, rom-1, rom-2, rom-3, rom-4, rom-5, romo-1, rotr-1, rpa-1, rpa-2, rpa-4, rpac-19,
rpac-40, rpap-2, rpap-3, rpb-10, rpb-12, rpb-2, rpb-3, rpb-4, rpb-5, rpb-7, rpb-9, rpc-11, rpc-2, rpc-25, rpi-2, rpia-1, rpl-10L, rpl-11.1, rpl-12, rpl-13, rpl-13A, rpl-15, rpl-17, rpl-21, rpl-22,
rpl-23, rpl-23A.1, rpl-23A.2, rpl-24, rpl-26, rpl-27A, rpl-28, rpl-3, rpl-30, rpl-34, rpl-35, rpl-35A, rpl-36, rpl-37.1, rpl-37.2, rpl-38, rpl-5, rpl-8, rplp-1, rplp-2.2, rpn-1, rpn-10, rpn-11, rpn-12, rpn-13,
rpn-2, rpn-5, rpn-6.1, rpn-7, rpn-9, rpom-1, rps-10, rps-11, rps-12, rps-14, rps-15, rps-16, rps-17, rps-18, rps-19, rps-2, rps-23, rps-25, rps-26, rps-27, rps-27A, rps-28, rps-3, rps-4, rps-5,
rps-6, rps-7, rps-9, rpt-1, rpt-2, rpt-3, rpt-5, rpy-1, rrf-1, rrf-3, rrp-8, rsbp-1, rsef-1, rsf-1, rskn-1, rsl-24D1, rsp-1, rsp-3, rsp-4, rsp-7, rsp-8, rsr-2, rsy-1, rtcb-1, rtel-1,
rtfo-1, rtkn-1, rund-1, sacm-1L, sacy-1, sad-1, saeg-2, sago-1, sago-2, sahd-1, sam-10, sam-4, samp-1, sams-1, sams-3, sams-4, sams-5, san-1, sand-1, sao-1, sap-140, saps-1, sars-1, sars-2, sart-3,
sas-4, sas-5, sas-7, sav-1, sax-1, sax-7, sbsp-1, sbt-1, scav-1, scav-2, scav-6, scbp-2, scc-1, scc-3, scd-1, scd-2, scl-1, scl-10, scl-11, scl-12, scl-13, scl-17, scl-18, scl-21, scl-24,
scl-25, scl-26, scl-27, scl-3, scl-5, scl-7, scl-8, scly-1, scm-1, sco-1, scpl-1, scrm-4, scrm-5, scrm-6, scrm-7, scvp-1, scyl-1, sdc-1, sdc-2, sdc-3, sde-2, sdf-9, sdha-2, sdhb-1, sdhd-1,
sdn-1, sdpn-1, sds-22, sdz-1, sdz-10, sdz-11, sdz-16, sdz-18, sdz-19, sdz-2, sdz-21, sdz-23, sdz-25, sdz-27, sdz-28, sdz-30, sdz-31, sdz-33, sdz-35, sdz-36, sdz-37, sdz-4, sdz-5, sdz-6, sdz-7,
sdz-8, sdz-9, sea-2, seb-3, sec-10, sec-12, sec-15, sec-16A.2, sec-20, sec-22, sec-24.1, sec-5, sec-61.A, sec-62, sec-8, sek-1, sek-3, sek-4, sek-5, sek-6, sel-1, sel-10, sel-11, sel-13, sel-2,
sel-5, sel-9, selt-1.1, selt-1.2, sem-4, sem-5, semi-1, semo-1, sep-1, ser-1, ser-2, ser-3, ser-4, ser-5, serp-1.1, serr-1, sesn-1, set-1, set-10, set-12, set-13, set-14, set-17, set-18, set-19,
set-2, set-20, set-22, set-23, set-25, set-26, set-27, set-28, set-30, set-32, set-33, set-5, set-6, set-8, seu-1, sex-1, sfa-1, sfrp-1, sftb-1, sftd-3, sfxn-1.1, sfxn-1.4, sfxn-1.5, sgca-1, sgcb-1,
sgn-1, sgo-1, sgt-1, shc-1, shc-2, shc-3, shpk-1, shq-1, shw-1, shw-3, sid-1, sid-2, sid-3, sid-5, sig-7, sike-1, sin-3, sinh-1, sip-1, sipa-1, sir-2.1, sir-2.3, sir-2.4, ska-1, ska-3,
skat-1, skih-2, skp-1, skpo-1, skpo-2, skpt-1, skr-1, skr-12, skr-13, skr-15, skr-16, skr-17, skr-18, skr-2, skr-20, skr-21, skr-3, skr-4, skr-5, skr-6, skr-8, skr-9, slc-17.1, slc-17.2, slc-17.4,
slc-17.7, slc-25A10, slc-25A18.1, slc-25A18.2, slc-25A21, slc-25A26, slc-25A32, slc-25A37, slc-25A42, slc-25A46, slc-25A51, slc-28.2, slc-30A9, slc-36.1, slc-36.3, slc-36.4, slc-36.5, slc-9B.1, slc-9B.2, slcf-1, slcf-2, slcr-46.1, sld-2, sld-5, slmp-1,
slo-1, slo-2, slr-2, slrp-1, slt-1, sluh-7, slx-1, sly-1, sma-1, sma-3, sma-4, sma-5, sma-9, smap-1, smc-4, smc-5, smcl-1, smcr-8, smex-1, smf-1, smf-3, smg-1, smg-2, smg-3, smg-4,
smg-5, smg-7, smg-8, smg-9, smgl-1, smgl-2, smim-14, smk-1, smoc-1, smp-1, smp-2, smr-1, smrc-1, smrn-1, sms-1, sms-3, sms-5, smu-1, smu-2, smut-1, smvt-1, smz-1, smz-2, sna-1, sna-2,
sna-3, snai-1, snap-1, snb-2, snb-5, snb-6, snb-7, snet-1, snf-1, snf-10, snf-11, snf-2, snf-3, snf-5, snf-6, snf-7, snf-8, snf-9, snfc-5, sng-1, snn-1, snpc-1.1, snpc-1.4, snpc-3.2, snpc-3.3,
snpc-3.4, snpc-4, snpn-1, snr-1, snr-4, snr-5, snr-6, snr-7, snrp-27, snrp-3, snrp-40.2, snt-1, snt-2, snt-3, snt-4, snt-5, snt-6, snt-7, snu-23, snu-66, snx-1, snx-14, snx-17, snx-27, snx-3,
soc-1, soc-2, soc-3, sod-1, sod-2, sod-3, sod-5, sodh-2, soem-1, sol-2, sop-2, sop-3, sor-1, sor-3, sorf-1, sorf-2, sos-1, sosi-1, sox-4, spas-1, spat-1, spat-3, spc-1, spc-2, spch-1,
spch-2, spch-3, spcs-1, spcs-3, spd-2, spd-3, spd-5, spdl-1, spe-11, spe-12, spe-17, spe-18, spe-19, spe-21, spe-27, spe-29, spe-36, spe-4, spe-40, spe-43, spe-44, spe-46, spe-47, spe-49, spe-5,
spe-51, spe-54, spe-55, spe-57, spe-58, spe-8, spe-9, spex-1, spex-2, spg-7, sphk-1, sphr-1, spi-1, spi-3, spi-4, spig-10, spig-11, spig-12, spig-14, spig-15, spig-17, spig-20, spig-3, spig-5, spig-6,
spig-7, spig-9, spin-1, spin-2, spin-3, spin-4, spl-1, spl-2, spon-1, spot-1, spp-10, spp-11, spp-12, spp-13, spp-14, spp-16, spp-19, spp-2, spp-20, spp-22, spp-24, spp-25, spp-3, spp-5, spp-6,
spp-8, spp-9, spr-1, spr-2, spr-4, spr-5, sprp-4, sprr-2, spt-16, spt-4, sptf-3, sptl-2, sptl-3, spv-1, sqd-1, sql-1, sqr-1, sqrd-1, sqst-1, sqst-4, sqt-1, sqt-2, sqv-1, sqv-3, sqv-5,
sqv-6, sqv-8, sra-1, sra-11, sra-12, sra-13, sra-14, sra-17, sra-18, sra-2, sra-21, sra-22, sra-23, sra-24, sra-25, sra-26, sra-27, sra-28, sra-30, sra-31, sra-33, sra-34, sra-35, sra-36, sra-37,
sra-38, sra-4, sra-7, sra-8, sra-9, srab-1, srab-10, srab-11, srab-13, srab-16, srab-17, srab-2, srab-20, srab-22, srab-23, srab-24, srab-4, srab-6, srab-7, srap-1, srb-1, srb-11, srb-12, srb-13, srb-16,
srb-18, srb-19, srb-3, srb-5, srb-6, srb-9, srbc-1, srbc-10, srbc-11, srbc-12, srbc-13, srbc-14, srbc-16, srbc-17, srbc-19, srbc-21, srbc-22, srbc-23, srbc-24, srbc-25, srbc-3, srbc-30, srbc-31, srbc-32, srbc-33,
srbc-34, srbc-36, srbc-37, srbc-38, srbc-39, srbc-40, srbc-41, srbc-42, srbc-45, srbc-48, srbc-49, srbc-5, srbc-54, srbc-56, srbc-58, srbc-6, srbc-60, srbc-61, srbc-62, srbc-63, srbc-64, srbc-67, srbc-68, srbc-7, srbc-75,
srbc-76, srbc-77, srbc-78, srbc-82, srbc-83, srbc-84, src-1, srd-1, srd-10, srd-13, srd-15, srd-16, srd-17, srd-18, srd-19, srd-2, srd-20, srd-23, srd-25, srd-26, srd-27, srd-28, srd-29, srd-3, srd-31,
srd-32, srd-33, srd-34, srd-35, srd-36, srd-38, srd-39, srd-4, srd-40, srd-41, srd-42, srd-43, srd-44, srd-45, srd-46, srd-47, srd-48, srd-49, srd-50, srd-53, srd-54, srd-55, srd-56, srd-58, srd-59,
srd-61, srd-63, srd-68, srd-69, srd-70, srd-74, srd-75, srd-9, srdf-2.1, srdf-2.2, srdf-3, sre-1, sre-11, sre-12, sre-13, sre-15, sre-2, sre-20, sre-22, sre-27, sre-29, sre-3, sre-30, sre-31, sre-34,
sre-38, sre-39, sre-4, sre-40, sre-41, sre-42, sre-43, sre-45, sre-47, sre-48, sre-50, sre-52, sre-54, sre-7, sre-8, sre-9, srf-2, srf-3, srfb-1, srg-10, srg-11, srg-13, srg-14, srg-15, srg-16,
srg-19, srg-21, srg-22, srg-24, srg-25, srg-26, srg-27, srg-28, srg-29, srg-3, srg-31, srg-32, srg-33, srg-36, srg-37, srg-38, srg-39, srg-41, srg-42, srg-44, srg-45, srg-47, srg-48, srg-50, srg-51,
srg-55, srg-58, srg-61, srg-62, srg-66, srg-67, srg-68, srg-69, srg-7, srg-9, srgp-1, srh-1, srh-105, srh-11, srh-116, srh-118, srh-120, srh-125, srh-129, srh-130, srh-132, srh-133, srh-136, srh-137, srh-138,
srh-139, srh-142, srh-145, srh-148, srh-149, srh-15, srh-154, srh-16, srh-165, srh-167, srh-169, srh-17, srh-171, srh-177, srh-178, srh-179, srh-180, srh-183, srh-184, srh-185, srh-186, srh-187, srh-192, srh-193, srh-195,
srh-199, srh-2, srh-20, srh-200, srh-201, srh-203, srh-206, srh-207, srh-208, srh-209, srh-210, srh-213, srh-214, srh-216, srh-217, srh-219, srh-22, srh-220, srh-222, srh-228, srh-229, srh-234, srh-235, srh-237, srh-239,
srh-24, srh-240, srh-241, srh-244, srh-245, srh-247, srh-25, srh-250, srh-251, srh-252, srh-257, srh-258, srh-261, srh-264, srh-265, srh-268, srh-269, srh-270, srh-271, srh-272, srh-277, srh-28, srh-281, srh-282, srh-283,
srh-284, srh-286, srh-287, srh-288, srh-289, srh-290, srh-291, srh-292, srh-293, srh-295, srh-296, srh-297, srh-298, srh-299, srh-3, srh-30, srh-301, srh-303, srh-304, srh-305, srh-308, srh-31, srh-32, srh-33, srh-34,
srh-35, srh-36, srh-37, srh-38, srh-39, srh-4, srh-40, srh-42, srh-44, srh-45, srh-48, srh-49, srh-50, srh-51, srh-56, srh-57, srh-59, srh-60, srh-63, srh-69, srh-7, srh-71, srh-76, srh-78, srh-8,
srh-82, srh-83, srh-88, srh-89, srh-92, srh-95, srh-99, sri-1, sri-11, sri-13, sri-14, sri-15, sri-16, sri-17, sri-18, sri-19, sri-2, sri-20, sri-21, sri-24, sri-25, sri-26, sri-28, sri-29, sri-33,
sri-36, sri-37, sri-38, sri-39, sri-40, sri-42, sri-43, sri-45, sri-47, sri-5, sri-50, sri-51, sri-57, sri-6, sri-60, sri-65, sri-67, sri-70, sri-78, sri-9, srj-1, srj-10, srj-11, srj-14, srj-15,
srj-16, srj-18, srj-19, srj-20, srj-21, srj-22, srj-23, srj-24, srj-29, srj-33, srj-38, srj-4, srj-44, srj-45, srj-49, srj-5, srj-50, srj-53, srj-54, srj-57, srj-6, srj-7, srj-9, srlf-10, srlf-11,
srlf-12, srlf-13, srlf-14, srlf-15, srlf-16, srlf-17, srlf-18, srlf-19, srlf-2, srlf-24, srlf-26, srlf-27, srlf-28, srlf-29, srlf-3, srlf-30, srlf-31, srlf-33, srlf-34, srlf-35, srlf-36, srlf-37, srlf-4, srlf-5, srlf-6,
srlf-9, srm-1, srm-2, srm-3, srm-4, srm-5, srn-1, sro-1, srp-2, srp-3, srp-5, srp-7, srpa-68, srpa-72, srr-1, srr-2, srr-5, srr-6, srr-8, srrt-1, srsx-10, srsx-11, srsx-12, srsx-13, srsx-14,
srsx-15, srsx-16, srsx-17, srsx-19, srsx-21, srsx-22, srsx-24, srsx-25, srsx-26, srsx-3, srsx-30, srsx-31, srsx-32, srsx-35, srsx-36, srsx-37, srsx-38, srsx-39, srsx-40, srsx-5, srsx-6, srsx-7, srsx-8, srsy-1, srsy-2,
srt-1, srt-11, srt-15, srt-16, srt-17, srt-18, srt-19, srt-2, srt-20, srt-22, srt-25, srt-26, srt-27, srt-28, srt-29, srt-3, srt-30, srt-31, srt-33, srt-34, srt-35, srt-38, srt-39, srt-4, srt-40,
srt-41, srt-42, srt-45, srt-47, srt-49, srt-5, srt-50, srt-52, srt-53, srt-54, srt-55, srt-56, srt-6, srt-61, srt-62, srt-63, srt-65, srt-68, srt-69, srt-7, srt-70, srt-72, srt-73, srt-74, srt-9,
sru-1, sru-11, sru-13, sru-15, sru-16, sru-17, sru-19, sru-2, sru-20, sru-21, sru-22, sru-24, sru-26, sru-29, sru-31, sru-35, sru-37, sru-38, sru-4, sru-40, sru-42, sru-44, sru-45, sru-47, sru-48,
sru-6, sru-7, sru-8, sru-9, srv-1, srv-10, srv-12, srv-13, srv-15, srv-16, srv-17, srv-19, srv-21, srv-22, srv-25, srv-26, srv-27, srv-28, srv-29, srv-30, srv-32, srv-34, srv-4, srv-5, srv-6,
srv-7, srv-8, srw-1, srw-100, srw-102, srw-103, srw-108, srw-11, srw-112, srw-113, srw-115, srw-117, srw-118, srw-119, srw-120, srw-124, srw-127, srw-129, srw-13, srw-130, srw-132, srw-133, srw-134, srw-137, srw-138,
srw-140, srw-141, srw-142, srw-143, srw-144, srw-145, srw-15, srw-16, srw-17, srw-19, srw-2, srw-20, srw-21, srw-22, srw-24, srw-26, srw-29, srw-3, srw-30, srw-31, srw-32, srw-34, srw-35, srw-36, srw-38,
srw-39, srw-4, srw-40, srw-41, srw-42, srw-43, srw-48, srw-53, srw-55, srw-56, srw-57, srw-59, srw-6, srw-60, srw-62, srw-66, srw-68, srw-69, srw-7, srw-71, srw-72, srw-73, srw-75, srw-76, srw-77,
srw-79, srw-8, srw-82, srw-83, srw-84, srw-86, srw-87, srw-89, srw-90, srw-94, srw-95, srw-96, srw-97, srw-99, srx-101, srx-102, srx-104, srx-105, srx-108, srx-110, srx-112, srx-113, srx-114, srx-117, srx-118,
srx-119, srx-12, srx-120, srx-121, srx-122, srx-125, srx-128, srx-13, srx-130, srx-131, srx-133, srx-135, srx-136, srx-137, srx-16, srx-17, srx-18, srx-2, srx-21, srx-22, srx-23, srx-24, srx-26, srx-29, srx-3,
srx-31, srx-34, srx-36, srx-38, srx-39, srx-42, srx-45, srx-46, srx-47, srx-5, srx-51, srx-53, srx-55, srx-56, srx-58, srx-59, srx-60, srx-62, srx-63, srx-64, srx-66, srx-67, srx-68, srx-74, srx-76,
srx-77, srx-78, srx-80, srx-84, srx-85, srx-86, srx-87, srx-88, srx-89, srx-9, srx-90, srx-95, srx-96, srx-98, srxa-1, srxa-11, srxa-12, srxa-13, srxa-14, srxa-15, srxa-16, srxa-18, srxa-19, srxa-2, srxa-4,
srxa-5, srxa-7, srxa-8, srxa-9, srz-10, srz-100, srz-102, srz-11, srz-12, srz-13, srz-14, srz-18, srz-19, srz-23, srz-25, srz-28, srz-29, srz-31, srz-32, srz-37, srz-38, srz-4, srz-42, srz-43, srz-47,
srz-48, srz-53, srz-56, srz-6, srz-60, srz-61, srz-64, srz-66, srz-67, srz-72, srz-76, srz-78, srz-85, srz-90, srz-91, srz-94, srz-95, srz-96, srz-99, ssb-1, ssna-1, ssp-10, ssp-11, ssp-16, ssp-19,
ssp-31, ssp-33, ssp-35, ssp-36, ssp-37, ssp-9, ssq-3, ssq-4, ssr-2, sss-2, sssh-1, sst-20, ssu-2, ssup-72, sta-1, sta-2, stam-1, stau-1, stc-1, stdh-1, stdh-2, stg-1, stg-2, sth-1, stha-3,
sti-1, stim-1, stip-1, stl-1, stn-1, stn-2, sto-3, sto-4, sto-5, str-1, str-10, str-103, str-106, str-108, str-111, str-113, str-114, str-115, str-116, str-118, str-119, str-12, str-120, str-122, str-123,
str-124, str-125, str-13, str-131, str-134, str-135, str-136, str-138, str-139, str-14, str-140, str-141, str-143, str-144, str-148, str-149, str-151, str-153, str-154, str-155, str-156, str-158, str-159, str-16, str-160,
str-161, str-162, str-164, str-165, str-166, str-168, str-169, str-170, str-172, str-175, str-18, str-181, str-183, str-185, str-187, str-188, str-190, str-196, str-198, str-199, str-20, str-200, str-206, str-207, str-208,
str-209, str-214, str-217, str-220, str-221, str-222, str-223, str-224, str-225, str-226, str-227, str-228, str-229, str-23, str-231, str-233, str-238, str-240, str-243, str-244, str-245, str-246, str-247, str-248, str-25,
str-250, str-252, str-253, str-254, str-257, str-260, str-261, str-264, str-267, str-28, str-31, str-32, str-37, str-39, str-40, str-41, str-43, str-44, str-45, str-48, str-52, str-55, str-56, str-57, str-6,
str-60, str-63, str-64, str-69, str-7, str-71, str-73, str-74, str-77, str-78, str-79, str-8, str-83, str-84, str-86, str-88, str-9, str-90, str-94, str-96, str-97, str-99, strd-1, strl-1, strm-1,
strt-10, strt-7, stt-3, subs-4, sucg-1, such-1, sucl-1, suco-1, sue-1, suex-1, suex-2, suf-1, sul-1, sul-2, sul-3, sulp-1, sulp-2, sulp-3, sulp-4, sulp-5, sulp-7, sulp-8, sumv-2, suox-1, sup-17,
sup-18, sup-26, sup-37, sup-9, supr-1, sups-1, sur-2, sur-6, sur-7, suro-1, sut-2, svct-1, svh-1, svh-11, swah-1, swan-1, swip-10, swp-1, swsn-2.2, swsn-3, swsn-4, swsn-6, swsn-7, swt-2, swt-4,
swt-6, syd-1, syd-9, sydn-1, syf-3, syg-1, sygl-1, sym-1, sym-3, symk-1, syp-4, sysm-1, syx-16, syx-18, syx-2, syx-3, syx-4, syx-5, syx-6, syx-7, szy-20, szy-4, szy-5, T01B10.5, T01B7.13,
T01B7.5, T01C1.4, T01C3.11, T01C3.2, T01C3.3, T01C4.8, T01C8.2, T01C8.3, T01D1.7, T01D1.8, T01D3.6, T01H3.2, T01H3.3, T02B11.6, T02C1.1, T02C1.2, T02C5.1, T02D1.4, T02D1.8, T02E1.2, T02E1.6, T02E1.7, T02E1.8, T02E9.5, T02G5.11,
T02G5.14, T02G5.15, T02G5.3, T02G5.4, T02G5.7, T02G6.1, T02G6.11, T02G6.3, T02G6.4, T02G6.6, T02G6.7, T02H6.1, T02H6.4, T02H6.5, T02H6.6, T03D3.5, T03E6.9, T03F1.11, T03F6.10, T03F6.4, T03F6.6, T03F6.7, T03F7.5, T03F7.7, T03G11.10,
T03G11.9, T03G6.3, T04A11.1, T04A11.4, T04A6.1, T04A6.2, T04A6.3, T04A6.5, T04A8.13, T04A8.18, T04A8.7, T04A8.8, T04B2.8, T04B8.1, T04B8.2, T04B8.5, T04C12.1, T04C12.7, T04C12.9, T04C9.1, T04C9.2, T04C9.3, T04D1.2, T04D3.1, T04D3.8,
T04F3.1, T04F3.3, T04F3.4, T04F8.3, T04F8.7, T04F8.8, T04F8.9, T04G9.4, T04G9.6, T04G9.7, T04H1.5, T05A1.5, T05A12.4, T05A12.6, T05A7.1, T05A7.11, T05A7.3, T05A7.6, T05A8.1, T05A8.2, T05A8.6, T05A8.8, T05B4.10, T05B4.12, T05B4.9,
T05C1.2, T05C1.5, T05C12.1, T05C12.15, T05C12.4, T05C12.8, T05C3.2, T05C3.6, T05D4.2, T05D4.5, T05E12.3, T05E7.1, T05E7.4, T05F1.11, T05F1.2, T05F1.4, T05F1.5, T05F1.7, T05F1.9, T05G5.1, T05G5.4, T05G5.5, T05H10.4, T05H10.8, T05H4.15,
T05H4.4, T06A10.106, T06A10.2, T06A4.1, T06C10.3, T06C12.11, T06C12.12, T06C12.9, T06D10.3, T06D4.2, T06D8.10, T06D8.2, T06D8.9, T06E4.5, T06E4.7, T06E6.1, T06E6.10, T06E8.2, T06F4.3, T06G6.8, T06H11.2, T06H11.5, T07A5.1, T07A5.7, T07A9.12,
T07A9.14, T07A9.15, T07C12.10, T07C4.12, T07C4.3, T07D3.2, T07D3.4, T07D4.2, T07D4.5, T07E3.2, T07E3.3, T07F10.3, T07F10.5, T07F12.1, T07F12.2, T07F12.4, T07F8.4, T07G12.2, T07H3.10, T07H3.7, T07H6.4, T08A9.13, T08B1.1, T08B2.11, T08B2.15,
T08B2.3, T08B2.4, T08B6.4, T08B6.9, T08D10.3, T08D10.4, T08D10.5, T08D2.2, T08D2.4, T08D2.5, T08E11.1, T08E11.8, T08G11.2, T08G11.3, T08G2.2, T08G3.11, T08G3.13, T08G5.1, T08G5.15, T08G5.2, T08G5.7, T08G5.8, T08G5.9, T08H10.3, T09A12.1,
T09A5.14, T09A5.15, T09A5.5, T09B4.2, T09B4.3, T09B4.4, T09B4.5, T09B4.7, T09B4.8, T09B9.1, T09B9.3, T09B9.4, T09D3.3, T09D3.8, T09D3.9, T09E11.9, T09E8.4, T09F3.4, T09F5.1, T09F5.12, T09F5.2, T09F5.20, T10B10.4, T10B10.8, T10B10.9,
T10B11.4, T10B5.10, T10B5.4, T10B5.7, T10B5.8, T10B9.14, T10C6.10, T10C6.15, T10C6.16, T10C6.7, T10D4.15, T10E9.1, T10E9.2, T10E9.4, T10E9.6, T10E9.8, T10F2.2, T10F2.5, T10G3.2, T10G3.4, T10G3.8, T10H10.2, T10H4.13, T10H4.4, T10H9.1,
T10H9.8, T11B7.1, T11B7.2, T11F8.1, T11F8.4, T11F9.10, T11F9.21, T11F9.22, T11F9.7, T11G6.2, T11G6.3, T11G6.4, T11G6.5, T11G6.7, T12A2.3, T12A2.5, T12A7.10, T12A7.2, T12A7.6, T12A7.7, T12A7.9, T12B3.2, T12B3.3, T12B5.14, T12B5.15,
T12C9.7, T12D8.5, T12F5.2, T12G3.2, T12G3.4, T12G3.6, T13A10.1, T13A10.2, T13C2.2, T13C2.3, T13C2.7, T13C5.3, T13C5.9, T13F2.2, T13F2.4, T13G4.4, T13G4.7, T13H5.1, T14A8.2, T14B4.1, T14B4.3, T14B4.5, T14B4.8, T14B4.9, T14E8.2,
T14G10.8, T14G11.1, T14G12.11, T14G12.6, T14G8.3, T14G8.4, T15B12.1, T15B12.2, T15B7.10, T15B7.14, T15B7.15, T15B7.17, T15B7.8, T15D6.5, T15D6.8, T16A1.4, T16A1.5, T16A9.3, T16A9.5, T16D1.1, T16G1.13, T16G1.18, T16G1.2, T16G1.3, T16G1.5,
T16G1.6, T16G1.7, T16G1.9, T16G12.10, T16G12.4, T16G12.6, T16G12.7, T16G12.8, T16G12.9, T16H12.1, T16H12.13, T16H12.3, T16H12.9, T17A3.12, T18D3.1, T18D3.5, T18D3.6, T18D3.9, T19A5.3, T19A6.4, T19B10.12, T19B10.2, T19B4.5, T19C3.6, T19C4.1,
T19C4.24, T19C4.5, T19D12.10, T19D12.2, T19D12.4, T19D12.5, T19D12.6, T19D12.9, T19D7.5, T19H12.2, T19H5.4, T19H5.6, T19H5.7, T20B12.3, T20B12.4, T20B12.5, T20B3.1, T20B3.14, T20B5.2, T20B6.2, T20D3.11, T20D4.10, T20D4.12, T20D4.13, T20D4.15,
T20D4.19, T20D4.3, T20D4.4, T20D4.7, T20D4.8, T20D4.9, T20F5.6, T20F5.7, T20F7.1, T20F7.5, T20G5.8, T20G5.9, T20H12.1, T21B10.3, T21B10.4, T21B4.15, T21C9.13, T21C9.6, T21C9.9, T21D12.12, T21D9.2, T21E12.5, T21E3.2, T21E8.4, T21E8.5,
T21E8.6, T21E8.7, T21G5.1, T21H3.1, T21H3.5, T21H8.5, T22B2.2, T22B2.3, T22B2.5, T22B3.3, T22B7.3, T22B7.4, T22B7.7, T22B7.8, T22C1.12, T22C1.6, T22C1.8, T22C1.9, T22C8.1, T22C8.3, T22C8.4, T22C8.6, T22D1.17, T22D1.18, T22D1.2,
T22D1.3, T22D1.5, T22D1.6, T22D1.8, T22E5.7, T22F3.11, T22F3.2, T22F3.7, T22F3.8, T22F7.1, T22F7.5, T22G5.3, T23B12.5, T23B3.2, T23B3.5, T23B3.6, T23B5.3, T23B7.2, T23C6.4, T23D5.3, T23D5.8, T23D8.3, T23E1.3, T23F11.4, T23F2.2,
T23F2.5, T23F4.1, T23F4.5, T23F6.3, T23G11.1, T23G11.11, T23G11.4, T23G11.7, T23G4.127, T23G5.2, T23G5.3, T23G7.3, T23H2.3, T24A6.1, T24A6.16, T24A6.2, T24A6.20, T24A6.7, T24B8.7, T24C12.1, T24C12.4, T24C2.3, T24C2.5, T24C4.2, T24C4.3,
T24C4.5, T24D1.2, T24D1.3, T24D3.2, T24D5.1, T24D5.2, T24D5.3, T24D8.6, T24E12.1, T24E12.12, T24E12.13, T24E12.2, T24E12.3, T24E12.6, T24F1.4, T24G10.2, T24H10.1, T24H10.4, T24H10.5, T24H7.2, T24H7.8, T25B2.1, T25B2.2, T25B2.3, T25B2.4,
T25B6.1, T25B6.3, T25B6.4, T25B6.5, T25B6.6, T25B9.1, T25B9.11, T25B9.12, T25B9.2, T25B9.4, T25B9.6, T25B9.8, T25D1.2, T25D10.1, T25D3.3, T25D3.4, T25E12.14, T25E12.16, T25E4.2, T25F10.3, T25G12.13, T25G3.1, T25G3.3, T26A5.6, T26A8.3
